Organism: Candidozyma auris
Source: Gene Ontology annotations
Aspect: cellular component
Evidence codes: IEA electronic annotation

Genes annotated directly (3):
- B9J08_002774: located in, IEA
- B9J08_002792: located in, IEA
- B9J08_003376: located in, IEA

Further genes annotated to more specific terms (15):
ACT1, B9J08_000258, B9J08_000444, B9J08_000529, B9J08_000614, B9J08_001177, B9J08_002147, B9J08_002223, B9J08_002401, B9J08_004240, B9J08_004691, B9J08_004948, B9J08_005213, CDC10, PGA4

GO term: ascospore-type prospore
An immature spore undergoing development. The spore usually consists of nucleic acid, prospore membrane(s) that encase the nucleic acid, and ultimately a cell wall that covers the membrane(s). This type of spore is observed in ascospore-forming fungi.
Identifier: GO:0042764
Parent terms: is a intracellular immature spore
Child terms with annotated genes: prospore membrane (14); prospore septin ring (1)
